Organism: Candidozyma auris
Source: Gene Ontology annotations
Aspect: molecular function
Evidence codes: IEA electronic annotation

Genes annotated directly: enables, IEA (11):
CJI97_004600 B9J08_004852 B9J08_000312 B9J08_000999 B9J08_002943 B9J08_005481 B9J08_005365 B9J08_000754 CJI97_003016 CJI97_001019 CJI97_000312

Further genes annotated to more specific terms (11):
CJI97_002053, B9J08_005069, B9J08_000352, B9J08_001879, B9J08_003485, CJI97_005564, B9J08_004323, B9J08_002508, CJI97_001859, CJI97_001416, B9J08_003890

GO term: RNA methyltransferase activity
Catalysis of the transfer of a methyl group from a donor to a nucleoside residue in an RNA molecule.
Identifier: GO:0008173
Parent terms: is a methyltransferase activity; is a catalytic activity, acting on RNA
Child terms with annotated genes: tRNA methyltransferase activity (6); rRNA methyltransferase activity (4); RNA cap trimethylguanosine synthase activity (1)
